Organism: Mus musculus
Source: Alliance of Genome Resources curated wild-type expression
Aspect: anatomical structure

Genes expressed here (18):
- Pou3f2 (POU domain, class 3, transcription factor 2): (TS28, immunohistochemistry) PMID:35935334
- Gm40264 (predicted gene, 40264): (TS28, RNA in situ) PMID:28335007
- Atoh1 (atonal bHLH transcription factor 1): (TS26, knock-in reporter) PMID:16202707
- Oprk1 (opioid receptor, kappa 1): (TS26, RNA in situ) PMID:9502813; (TS25, RNA in situ) PMID:9502813
- Tfap2a (transcription factor AP-2, alpha): (TS28, immunohistochemistry) PMID:28912684
- Pcdh10 (protocadherin 10): (TS27, knock-in reporter) PMID:31891184; (TS24, knock-in reporter) PMID:31891184; 2 more
- Lhx9 (LIM homeobox protein 9): (TS24, RNA in situ) PMID:24405572
- Klc3 (kinesin light chain 3): (TS28, immunohistochemistry) PMID:21592321
- Gad1 (glutamate decarboxylase 1): (TS28, immunohistochemistry) PMID:28912684
- Ca8 (carbonic anhydrase 8): (TS28, immunohistochemistry) PMID:12531530
- Pou3f1 (POU domain, class 3, transcription factor 1): (TS28, immunohistochemistry) PMID:35935334
- Irx3 (Iroquois related homeobox 3): (TS28, immunohistochemistry) PMID:35935334
- Crot (carnitine O-octanoyltransferase): (TS28, RNA in situ) PMID:28335007
- Ca11 (carbonic anhydrase 11): (TS28, immunohistochemistry) PMID:12531530
- Map2 (microtubule-associated protein 2): (TS28, immunohistochemistry) PMID:28912684
- Smarcd3 (SWI/SNF related BAF chromatin remodeling complex subunit D3): (TS28, RNA in situ) PMID:14701856
- Sv2a (synaptic vesicle glycoprotein 2a): (TS26, immunohistochemistry) PMID:23937191; (TS28, immunohistochemistry) PMID:23937191; 1 more
- Ca10 (carbonic anhydrase 10): (TS28, immunohistochemistry) PMID:12531530

Structure: dentate nucleus
Identifier: EMAPA:36869
Parent terms: is a deep cerebellar nucleus
